Relations of Homo sapiens GRIK2 in curated interaction databases, through Pathway Commons

GRIK2 interacts with APOE (IntAct) [PMID 32814053]; CALCOCO1 (IntAct/BioGRID) [PMID 21988832]; CASK (HPRD) [PMID 12151522]; CDH2 (HPRD) [PMID 12151522]; CTNNB1 (HPRD) [PMID 12151522]; CTNND1 (HPRD) [PMID 12151522]; DLG1 (BioGRID/HPRD) [PMID 9808460, 11279111]; DLG3 (BioGRID/HPRD) [PMID 9808460, 12070168]; DLG4 (BioGRID/HPRD) [PMID 9808460, 11279111, 11744724, 12597860]; GRIA1 (BioGRID/HPRD) [PMID 8288598, 10358037]; GRIA2 (BioGRID) [PMID 8288598]; GRID2 (BIND/BioGRID/HPRD) [PMID 12573530]; GRIK4 (HPRD) [PMID 12954862]; GRIK5 (BioGRID/HPRD) [PMID 8288598, 9466455, 15583001]; GRIP1 (BioGRID) [PMID 12597860]; HNRNPL (BioGRID) [PMID 28611215]; HTT (IntAct) [PMID 32814053]; MAP3K11 (BioGRID) [PMID 22483987]; PICK1 (BioGRID/HPRD) [PMID 12597860, 18692513]; PPP3CB (BIND) [PMID 16102538]; PPP3R1 (BIND) [PMID 16102538]; PRKAA1 (HPRD) [PMID 8094892]; PRKN (BioGRID) [PMID 25316086]; SDCBP (BioGRID/HPRD) [PMID 12597860]; TGOLN2 (BioGRID) [PMID 35696571].
GRIK2 interacts with TOM1L1 (HPRD) [PMID 12151522]; TRIM25 (IntAct/BioGRID) [PMID 21988832]; VIRMA (BioGRID) [PMID 29507755]; WFS1 (IntAct) [PMID 32814053]; WT1 (IntAct) [PMID 27229929].